Organism: Homo sapiens
Source: miEAA, miRTarBase mature

microRNAs (28):
- hsa-miR-1227-5p
- hsa-miR-126-3p
- hsa-miR-128-1-5p
- hsa-miR-128-2-5p
- hsa-miR-1296-3p
- hsa-miR-150-5p
- hsa-miR-214-5p
- hsa-miR-222-3p
- hsa-miR-296-5p
- hsa-miR-30a-5p
- hsa-miR-3151-5p
- hsa-miR-3194-5p
- hsa-miR-324-5p
- hsa-miR-331-3p
- hsa-miR-338-3p
- hsa-miR-345-3p
- hsa-miR-34a-5p
- hsa-miR-4786-3p
- hsa-miR-6729-3p
- hsa-miR-6748-3p
- hsa-miR-6762-5p
- hsa-miR-6801-3p
- hsa-miR-6810-3p
- hsa-miR-6845-5p
- hsa-miR-6849-3p
- hsa-miR-6858-3p
- hsa-miR-7843-3p
- hsa-miR-874-5p

microRNA set: TOM1
